STK25 (serine/threonine kinase 25)
Homo sapiens, KEA3, PhosphoNetworks.rawKSI library

Content: substrates found on protein microarrays (PhosphoNetworks)

Substrates (50):
- MLX (MAX dimerization protein MLX)
- MAGEA12 (MAGE family member A12)
- ATF6 (activating transcription factor 6)
- RET (ret proto-oncogene)
- RXRA (retinoid X receptor alpha)
- WDR45B (WD repeat domain 45B)
- NCBP2 (nuclear cap binding protein subunit 2)
- SAFB2 (scaffold attachment factor B2)
- POGK (pogo transposable element derived with KRAB domain)
- ASAP3 (ArfGAP with SH3 domain, ankyrin repeat and PH domain 3)
- ATP2A2 (ATPase sarcoplasmic/endoplasmic reticulum Ca2+ transporting 2)
- GPBP1L1 (GC-rich promoter binding protein 1 like 1)
- UHMK1 (U2AF homology motif kinase 1)
- CD99L2 (CD99 molecule like 2)
- DDX42 (DEAD-box helicase 42)
- RAG2 (recombination activating 2)
- PLK1 (polo like kinase 1)
- EIF4B (eukaryotic translation initiation factor 4B)
- PITX1 (paired like homeodomain 1)
- CHIC2 (cysteine rich hydrophobic domain 2)
- PRKCD (protein kinase C delta)
- PAGE4 (PAGE family member 4)
- MCUB (mitochondrial calcium uniporter dominant negative subunit beta)
- MSANTD2 (Myb/SANT DNA binding domain containing 2)
- ZAP70 (zeta chain of T cell receptor associated protein kinase 70)
- VHL (von Hippel-Lindau tumor suppressor)
- RBBP9 (RB binding protein 9, serine hydrolase)
- CAMKK1 (calcium/calmodulin dependent protein kinase kinase 1)
- RUNX1T1 (RUNX1 partner transcriptional co-repressor 1)
- SOX10 (SRY-box transcription factor 10)
- HLCS (holocarboxylase synthetase)
- NFATC4 (nuclear factor of activated T cells 4)
- CSRP3 (cysteine and glycine rich protein 3)
- ZC3H10 (zinc finger CCCH-type containing 10)
- OTUD7B (OTU deubiquitinase 7B)
- SARS1 (seryl-tRNA synthetase 1)
- LAS1L (LAS1 like ribosome biogenesis factor)
- EXOSC7 (exosome component 7)
- PPP1R13L (protein phosphatase 1 regulatory subunit 13 like)
- HAGH (hydroxyacylglutathione hydrolase)
- UBE2L3 (ubiquitin conjugating enzyme E2 L3)
- PLCD4 (phospholipase C delta 4)
- MTA1 (metastasis associated 1)
- PRKACB (protein kinase cAMP-activated catalytic subunit beta)
- GATAD2B (GATA zinc finger domain containing 2B)
- CFAP263 (cilia and flagella associated protein 263)
- ANKS1A (ankyrin repeat and sterile alpha motif domain containing 1A)
- BMX (BMX non-receptor tyrosine kinase)
- HOXC6 (homeobox C6)
- ZSCAN21 (zinc finger and SCAN domain containing 21)
